# phosphatidylinositol trisphosphate phosphatase activity

Organism: Homo sapiens
Source: Gene Ontology annotations
Aspect: molecular function
Evidence codes: IBA biological aspect of ancestor; IDA direct assay; IEA electronic annotation

Catalysis of the reaction: phosphatidylinositol trisphosphate + H2O = phosphatidylinositol bisphosphate + phosphate.

Genes annotated directly (4):
- INPP4A (inositol polyphosphate-4-phosphatase type I A): enables, IBA
- INPP4B (inositol polyphosphate-4-phosphatase type II B): enables, IBA
- INPP5E (inositol polyphosphate-5-phosphatase E): enables, IEA
- INPP5K (inositol polyphosphate-5-phosphatase K): enables, IDA PMID:12556481

Further genes annotated to more specific terms (11):
FIG4, INPP5D, INPP5J, INPPL1, OCRL, PTEN, PTPRQ, SYNJ1, SYNJ2, TPTE, TPTE2

Identifier: GO:0034594
Parent terms: is a phosphatidylinositol phosphate phosphatase activity
Child terms with annotated genes: phosphatidylinositol-3,4,5-trisphosphate 3-phosphatase activity (6); phosphatidylinositol-3,4,5-trisphosphate 5-phosphatase activity (10)
